Organism: Drosophila melanogaster
Source: TFLink, small- and large-scale evidence

Targets (7):
RpS3A, plexA-RB, tna, tna-RB, Mob2, PlexA, eIF4A

Transcription factor: Dmel\CG4424 (uncharacterized protein)
